Organism: Mus musculus (genes given as human orthologs)
Source: Harmonizome dataset MPO Gene-Phenotype Associations
Set type: phenotype
Association: gene-phenotype associations from phenotyping studies of knockout mice
Measurement: association by various assays depending on phenotype

Genes (9):
BMAL1, CLOCK, CRY2, ID2, PER1, PER2, PROKR2, VIP, VIPR2

Set: abnormal circadian persistence
anomaly in the ability for an animal to retain a circadian rhythm when time cues are removed (Mammalian Phenotype Ontology, MP_0002559)
Link: http://www.informatics.jax.org/searches/Phat.cgi?id=MP:0002559
